Organism: Homo sapiens
Source: Enrichr library DisGeNET
Set type: genes associated with a disease
Resource: https://www.disgenet.org

Genes (27):
- HTC2 (hypertrichosis 2 (generalized, congenital))
- EIF3K (eukaryotic translation initiation factor 3 subunit K)
- NANS (N-acetylneuraminate synthase)
- CDKN2A (cyclin dependent kinase inhibitor 2A)
- CPM (carboxypeptidase M)
- DDIT3 (DNA damage inducible transcript 3)
- SYT1 (synaptotagmin 1)
- FSD1 (fibronectin type III and SPRY domain containing 1)
- PTEN (phosphatase and tensin homolog)
- FSD1L (fibronectin type III and SPRY domain containing 1 like)
- MIR206 (microRNA 206)
- KNTC1 (kinetochore associated 1)
- FRS2 (fibroblast growth factor receptor substrate 2)
- CEBPA (CCAAT enhancer binding protein alpha)
- PLIN1 (perilipin 1)
- CDK4 (cyclin dependent kinase 4)
- EGFR (epidermal growth factor receptor)
- AKT1 (AKT serine/threonine kinase 1)
- HMGA2 (high mobility group AT-hook 2)
- MDM2 (MDM2 proto-oncogene)
- TYRO3 (TYRO3 protein tyrosine kinase)
- AKT2 (AKT serine/threonine kinase 2)
- JUN (Jun proto-oncogene, AP-1 transcription factor subunit)
- FOXP1 (forkhead box P1)
- TSPAN31 (tetraspanin 31)
- DDR2 (discoidin domain receptor tyrosine kinase 2)
- TP53 (tumor protein p53)

Gene list: Liposarcoma, well differentiated
